Compound: tyramine
Species: Homo sapiens
Database: DSigDB
Evidence: text mining of abstracts

Genes named with it (9):
- ATP8A2 (ATPase phospholipid transporting 8A2): PMID 21300753, 24860173, 22988143, 22966164, 22408019, 20237299
- CYGB (cytoglobin): PMID 21539368, 21651557, 19818757, 24553000, 21192146
- CYP2C8 (cytochrome P450 family 2 subfamily C member 8): PMID 20832343, 19818757, 19818757, 21679153, 21679153
- GCH1 (GTP cyclohydrolase 1): PMID 22034958, 19880537, 20300771, 20026245, 22137767, 24553000
- MAOA (monoamine oxidase A): PMID 23059160, 19894083, 21971008, 21877764, 22872464, 20445015
- MAOB (monoamine oxidase B): PMID 22715076, 20581320, 21850574, 20632320, 23059160, 24577919
- SHBG (sex hormone binding globulin): PMID 22872464, 24013633, 20583578, 21938908, 23013021
- TAAR1 (trace amine associated receptor 1): PMID 21210285, 21525407, 21525407, 21529784, 21529784, 24799633
- TYR (tyrosinase): PMID 23104029, 20832343, 21887411, 22468750, 20716385, 22863449
